Transcription factor: NKX2-1 (NK2 homeobox 1)
Species: Homo sapiens
Database: ChEA3 tissue library, ovary
Content: genes co-expressed with the factor in samples of this tissue

Co-expressed genes (300):
PRDM13, LA16C-349E11.1, CATSPERZ, GNGT2, GABRA5, LY6K, NPW, OXTR, HSPB2, SFTA3, NLRP10, RPL41P2, TRIM58, RPL36AP15, GS1-184P14.2, SOX1, ZNF714, CTPS1, BARHL2, COX6A1P2, RPL23AP97, RP11-34P1.2, GALC, NEFH, HSPA9P1,
COCH, ELOVL2, MAEA, AMOTL2, PLEKHG4, RHOBTB3, RAP1GAP2, OTOP2, UBE2J1, BUB1, PPME1, ESX1, PSMA2P3, NEFHP1, MICOS10P3, LIMA1, ANKRD63, ZYX, AP000936.1, RP11-82H13.2, CDK2, CTD-2073O6.1, OR2T8, TMEM185B, CTD-2054N24.1,
FHL2, TCP11, RPRML, PM20D2, ACTN1, XAGE1B, DUXAP6, HMGB3P13, RASIP1, HMGN2P6, FABP5P7, RP11-79P5.3, RP11-45P15.2, AD000091.3, PSG9, TMA16P1, UBE2G1, FAM241B, CLIC4P3, MPRIP, STAG3, C9orf40, TUBB4AP1, PSPC1P2, PXN,
UCHL1, CORO1C, DUXAP4, BEX1, RP11-187C18.4, SSTR5, MBIP, RP11-561N12.6, SEMA3D, NETO2, CRY1, NCAPG2, HBQ1, SLC7A6, AC091654.7, RP5-1009N12.1, SNRPFP1, MYO1C, KRT18P47, IL18, GKN1, SACK1G, HNRNPF, HNRNPA1P8, HMGN1P35,
PSME3, RP11-85G20.2, VN1R82P, FDX1P1, RCC1, SMPD4, IL36R, RP4-641G12.4, RFLNB, GLRXP3, HS3ST3A1, TK1, SYNCRIP, CCDC177, ANKRD20A10P, LAYN, CDKN2A, HMGA1, KHSRP, RNF145, RP11-345J13.1, PA2G4, RPP25, MED22, CHRAC1,
EZH2, RP11-365O16.1, RP11-215A19.2, CLIC4, RP11-673E1.3, CS, UNG, UHRF1, NACA3P, RBM24, ACTR3P2, PPIAP3, RPA1, RAD18, OR10A6, CTC-455F18.3, GINS3, SLC25A3, MKRN2, MEIOC, MRPS9, MAFA, RASGEF1C, PPIAP9, RP11-641D5.1,
RP11-654E17.2, SERPINB7, HMSD, CFL2, PKMYT1, PRPF8, PRR11, DPH3, DBF4, FMN2, GEMIN4, B4GALNT1, FABP5P1, RP11-761N21.2, QRFPR, RP11-81M19.3, MRGPRF, PRMT5, CSH2, STEAP1B, GTPBP4, EEF1A1P6, HSP90AA1, HIGD1AP1, FABP5,
GTF3C4, RP1-273G13.1, FUBP3, LINC00265-2P, CTC-523E23.10, EXOSC9, CDC7, SLC17A9, JPH1, IGFBPL1, CEACAMP5, MCAM, PWP1, PRSS21, MYL6P1, SEPTIN10, TMEM177, RP11-529A4.7, PTTG1, EPHB1, UTP4, SYNGR3, PIGW, PRPS1, SHPK,
SMIM13, PPIF, SLC52A2, RP1-186E20.1, SLC25A24P1, MMP23B, RPS6P22, CTA-85E5.6, TYMS, HSPE1P3, MAD2L1, MTHFD1, NUP93, GOLGA8VP, MEI1, NKX3-2, ADARB1, SPRTN, AC254952.1, SNRPB, TUSC1, CTD-3162L10.5, BEND3P1, ANKRD13A, RP11-726G23.10,
ARL17A, INPP4B, PTBP1, MRPL30, NRK, SOWAHC, CGAS, TONSL, ZNF431, EIF4A1P5, DPH1, IQSEC3, H2AZ1, TIMM22, PPT2, SSRP1, EEF1A1P1, MYO7B, NCOR1P2, ZNF444P1, AKIRIN2, CCNA2, SMIM45, MGAT2, XXBAC-BCX105D18.9,
TMPO, BCL2L2-PABPN1, RP11-83M16.3, FZD9, DCUN1D5, NKX2-5, WDR46, SMG8, DUXAP8, FEZ2, WNT3, TEAD1, RBM17, TUBG1, HSPA13, RP11-630I5.1, RP11-192N10.2, ABCE1, PLK1, ZWINT, PHB1P3, RPS7P14, FAM131C, AJUBA, FSD1,
RANP1, PHF19, KIF18B, PRC1, POLR2C, GVINP2, OTP, RNASEH1P2, MRPL38, PTPRN2, SUPT16H, TCOF1, NDN, MRM3, RPA2, RP11-174O3.1, CTB-63M22.1, FH, BAG2, AC005042.2, NIP7, ASXL1, PLAC8, RFC2, LHX6
